Disease: Arthritis
Species: Homo sapiens
Database: DisGeNET, curated associations
UMLS: C0003864
Class: Disease or Syndrome

Associated genes (6):
- COPA (coat protein complex I subunit alpha): score 0.43; CTD; 1 papers
- IL17A (interleukin 17A): score 0.40; GENOMICS_ENGLAND; 0 papers
- ZFP36 (ZFP36 zinc finger CCCH-type): score 0.36; CTD; 1 papers
- CD69 (CD69 molecule): score 0.33; CTD; 1 papers
- COL2A1 (collagen type II alpha 1 chain): score 0.31; CTD; 3 papers
- HP (haptoglobin): score 0.31; CTD; 1 papers
